Compounds and their targets, DrugCentral
Organism: Influenza A virus (A/udorn/1972(H3N2))

amantadine: Matrix protein 2 (M2; pIC50 4.8; unclassified)
oseltamivir: Neuraminidase (Q20MD3; pIC50 8.54; enzyme)
zanamivir: Neuraminidase (Q20MD3; pIC50 7.64; enzyme)
